Transcription factor: BRD3 (bromodomain containing 3) (part 1 of 3)
Species: Homo sapiens
Database: TFLink, small- and large-scale evidence

Targets (12140):
A1BG A2ML1 AAAS AADACL3 AAGAB AAK1 AAMDC AAMP AANAT AAR2 AARS1 AARS2 AARSD1 AASDH AASDHPPT AASS AATF ABCA10 ABCA3 ABCA4 ABCA5 ABCA6 ABCA7 ABCB10 ABCB6
ABCB7 ABCB8 ABCB9 ABCC1 ABCC10 ABCC11 ABCC3 ABCC4 ABCC5 ABCD2 ABCD3 ABCD4 ABCE1 ABCF1 ABCF2 ABCF3 ABCG1 ABCG2 ABHD1 ABHD10 ABHD11 ABHD12 ABHD13 ABHD14A ABHD14A-ACY1
ABHD14B ABHD15 ABHD16A ABHD17B ABHD17C ABHD18 ABHD2 ABHD3 ABHD4 ABHD5 ABHD6 ABHD8 ABI1 ABI2 ABI3 ABITRAM ABL1 ABL2 ABLIM1 ABLIM2 ABLIM3 ABR ABRACL ABRAXAS1 ABRAXAS2
ABT1 ABTB2 ACAA1 ACAA2 ACACA ACACB ACAD10 ACAD11 ACAD8 ACAD9 ACADL ACADM ACADS ACADSB ACADVL ACAP1 ACAP2 ACAP3 ACAT2 ACBD3 ACBD4 ACBD5 ACBD6 ACCS ACD
ACER2 ACER3 ACHE ACIN1 ACKR2 ACKR3 ACLY ACO1 ACO2 ACOT13 ACOT2 ACOT7 ACOT8 ACOX1 ACOX3 ACP1 ACP2 ACP6 ACRBP ACSF2 ACSF3 ACSL1 ACSL3 ACSL4 ACSL5
ACSS2 ACTA2 ACTB ACTG1 ACTL6A ACTMAP ACTN1 ACTN3 ACTN4 ACTR10 ACTR1A ACTR1B ACTR2 ACTR3 ACTR3B ACTR3C ACTR5 ACTR6 ACTR8 ACVR1 ACVR1B ACVR1C ACVR2A ACVR2B ACY1
ACYP1 ACYP2 ADAM10 ADAM11 ADAM12 ADAM15 ADAM17 ADAM19 ADAM22 ADAM23 ADAM28 ADAM9 ADAMTS1 ADAMTS12 ADAMTS17 ADAMTS18 ADAMTS19 ADAMTS20 ADAMTS3 ADAMTS5 ADAMTS6 ADAMTSL1 ADAMTSL4 ADAP2 ADAR
ADARB1 ADAT1 ADAT2 ADAT3 ADCK2 ADCK5 ADCY1 ADCY2 ADCY3 ADCY4 ADCY6 ADCY7 ADCY9 ADD1 ADD2 ADD3 ADGRA2 ADGRA3 ADGRB2 ADGRB3 ADGRE3 ADGRE5 ADGRF1 ADGRF2P ADGRF3
ADGRG1 ADGRG6 ADGRL1 ADGRL2 ADGRL3 ADGRV1 ADH5 ADHFE1 ADI1 ADIG ADIPOR1 ADIPOR2 ADIRF ADISSP ADK ADM ADNP ADNP2 ADO ADORA1 ADORA2A ADORA2B ADPGK ADPRH ADPRM
ADPRS ADRA1A ADRA1B ADRA1D ADRA2C ADRB1 ADRM1 ADSS1 ADSS2 ADTRP AEBP1 AEBP2 AEN AFAP1 AFAP1L1 AFDN AFF1 AFF3 AFF4 AFG1L AFG2A AFG2B AFG3L2 AFMID AFTPH
AGA AGAP1 AGAP3 AGBL2 AGBL3 AGBL4 AGBL5 AGFG1 AGFG2 AGGF1 AGK AGL AGO1 AGO2 AGO3 AGO4 AGPAT1 AGPAT3 AGPAT4 AGPAT5 AGPS AGTPBP1 AGTRAP AHCTF1 AHCY
AHCYL1 AHCYL2 AHDC1 AHI1 AHNAK AHNAK2 AHR AHSA1 AHSA2P AICDA AIDA AIFM1 AIFM2 AIMP1 AIMP2 AIP AIRIM AJUBA AK1 AK2 AK3 AK4 AK5 AK6 AK7
AK9 AKAP1 AKAP10 AKAP11 AKAP12 AKAP13 AKAP17A AKAP19 AKAP3 AKAP5 AKAP7 AKAP8 AKAP8L AKAP9 AKIP1 AKIRIN1 AKIRIN2 AKNAD1 AKR1A1 AKR1B1 AKR1B15 AKR1C2 AKR1C3 AKR1D1 AKR7A2
AKT1 AKT1S1 AKT2 AKT3 AKTIP ALAD ALAS1 ALCAM ALDH16A1 ALDH18A1 ALDH1A1 ALDH1A2 ALDH1A3 ALDH1B1 ALDH1L1 ALDH1L2 ALDH3A1 ALDH3A2 ALDH3B1 ALDH4A1 ALDH5A1 ALDH6A1 ALDH7A1 ALDH9A1 ALDOA
ALDOC ALG1 ALG10 ALG10B ALG11 ALG12 ALG13 ALG14 ALG2 ALG3 ALG5 ALG6 ALG8 ALG9 ALK ALKAL1 ALKBH1 ALKBH2 ALKBH3 ALKBH4 ALKBH5 ALKBH6 ALKBH7 ALKBH8 ALOX5
ALPK1 ALPK2 ALPL ALS2 ALS2CL ALX4 ALYREF AMACR AMBRA1 AMD1 AMDHD1 AMER1 AMFR AMIGO1 AMIGO2 AMN1 AMOTL1 AMOTL2 AMPD2 AMPD3 AMZ2 ANAPC1 ANAPC10 ANAPC11 ANAPC13
ANAPC15 ANAPC16 ANAPC2 ANAPC4 ANAPC5 ANAPC7 ANG ANGEL1 ANGEL2 ANGPT2 ANGPTL1 ANGPTL6 ANK3 ANKAR ANKDD1A ANKDD1B ANKEF1 ANKFY1 ANKH ANKHD1 ANKHD1-EIF4EBP3 ANKIB1 ANKLE2 ANKMY1 ANKMY2
ANKRA2 ANKRD1 ANKRD10 ANKRD11 ANKRD12 ANKRD13A ANKRD13B ANKRD13C ANKRD13C-DT ANKRD13D ANKRD16 ANKRD17 ANKRD18A ANKRD18B ANKRD22 ANKRD23 ANKRD24 ANKRD26 ANKRD27 ANKRD28 ANKRD29 ANKRD31 ANKRD33B ANKRD34A ANKRD35
ANKRD36 ANKRD36B ANKRD37 ANKRD39 ANKRD40 ANKRD42 ANKRD44 ANKRD46 ANKRD50 ANKRD52 ANKRD54 ANKRD65 ANKRD7 ANKRD9 ANKS1A ANKS6 ANKUB1 ANKZF1 ANLN ANO10 ANO4 ANO5 ANO6 ANO7 ANO8
ANP32A ANP32B ANP32E ANTKMT ANTXR1 ANTXR2 ANTXRL ANXA11 ANXA2 ANXA2R ANXA3 ANXA4 ANXA5 ANXA6 ANXA7 AOC1 AOPEP AOX1 AP1AR AP1B1 AP1G1 AP1G2 AP1M1 AP1S1 AP1S3
AP2A1 AP2A2 AP2B1 AP2M1 AP2S1 AP3B1 AP3B2 AP3D1 AP3M1 AP3M2 AP3S1 AP3S2 AP4B1 AP4E1 AP4M1 AP4S1 AP5M1 AP5S1 AP5Z1 APAF1 APBA2 APBA3 APBB1 APBB2 APBB3
APC APC2 APCDD1L APEH APEX1 APEX2 APH1A APH1B API5 APIP APLF APLP1 APMAP APOA2 APOA5 APOBEC3B APOBEC3C APOBEC3D APOBEC3F APOBEC3G APOBEC3H APOC1 APOD APOE APOL1
APOL2 APOL3 APOLD1 APOM APOO APP APPBP2 APPL1 APPL2 APRT APTX AQP11 AQP3 AQP4 AQP5 AQP6 AQP7 AQR ARAF ARAP1 ARAP3 ARB2A ARC ARCN1 AREL1
ARF1 ARF3 ARF4 ARF5 ARF6 ARFGAP1 ARFGAP2 ARFGAP3 ARFGEF1 ARFGEF2 ARFIP1 ARFIP2 ARFRP1 ARGLU1 ARHGAP1 ARHGAP10 ARHGAP11A ARHGAP11B ARHGAP12 ARHGAP17 ARHGAP18 ARHGAP19 ARHGAP20 ARHGAP21 ARHGAP22
ARHGAP23 ARHGAP24 ARHGAP26 ARHGAP28 ARHGAP29 ARHGAP30 ARHGAP31 ARHGAP32 ARHGAP33 ARHGAP4 ARHGAP42 ARHGAP44 ARHGAP45 ARHGAP5 ARHGAP6 ARHGAP9 ARHGDIA ARHGDIB ARHGEF1 ARHGEF10 ARHGEF10L ARHGEF11 ARHGEF12 ARHGEF16 ARHGEF17
ARHGEF18 ARHGEF19 ARHGEF2 ARHGEF25 ARHGEF26 ARHGEF28 ARHGEF3 ARHGEF37 ARHGEF38 ARHGEF39 ARHGEF40 ARHGEF6 ARHGEF7 ARHGEF9 ARID1A ARID1B ARID2 ARID3B ARID4A ARID4B ARID5A ARID5B ARIH1 ARIH2 ARK2N
ARL1 ARL10 ARL13B ARL14EP ARL15 ARL16 ARL2 ARL2-SNX15 ARL2BP ARL3 ARL4A ARL4C ARL4D ARL5A ARL5B ARL6 ARL6IP1 ARL6IP4 ARL6IP5 ARL6IP6 ARL8A ARL8B ARLN ARMC1 ARMC10
ARMC2 ARMC3 ARMC5 ARMC6 ARMC7 ARMC8 ARMC9 ARMCX2 ARMCX3 ARMCX4 ARMCX6 ARMH1 ARMH3 ARMH4 ARNT ARNT2 ARPC1A ARPC2 ARPC3 ARPC4 ARPC4-TTLL3 ARPC5 ARPC5L ARPIN ARPIN-AP3S2
ARPP19 ARRB1 ARRB2 ARRDC1 ARRDC2 ARRDC3 ARRDC4 ARSA ARSB ARSD ARSG ARSJ ARSK ARSL ART3 ARTN ARV1 ARVCF AS3MT ASAH1 ASAH2B ASAP1 ASAP2 ASAP3 ASB1
ASB13 ASB3 ASB4 ASB6 ASB7 ASB8 ASCC1 ASCC2 ASCC3 ASDURF ASF1A ASF1B ASGR1 ASH1L ASH2L ASIC1 ASL ASNS ASNSD1 ASPA ASPH ASPHD2 ASPSCR1 ASRGL1 ASTE1
ASTN2 ASXL1 ASXL2 ASXL3 ATAD1 ATAD2 ATAD2B ATAD3A ATAD3B ATAD5 ATE1 ATF1 ATF2 ATF3 ATF4 ATF5 ATF6 ATF6B ATF7 ATF7-NPFF ATF7IP ATF7IP2 ATG10 ATG101 ATG12
ATG13 ATG14 ATG16L1 ATG16L2 ATG2A ATG3 ATG4A ATG4B ATG4C ATG4D ATG5 ATG7 ATG9A ATIC ATL1 ATL2 ATL3 ATM ATMIN ATN1 ATOSA ATOSB ATOX1 ATP10D ATP11A
ATP11B ATP11C ATP13A1 ATP13A2 ATP13A3 ATP13A4 ATP1A1 ATP1A3 ATP1B1 ATP1B2 ATP1B3 ATP2A1 ATP2A2 ATP2A3 ATP2B1 ATP2B4 ATP2C1 ATP2C2 ATP4A ATP5F1A ATP5F1B ATP5F1C ATP5F1D ATP5F1E ATP5IF1
ATP5MC1 ATP5MC2 ATP5MC3 ATP5ME ATP5MF ATP5MF-PTCD1 ATP5MG ATP5MJ ATP5MK ATP5PB ATP5PD ATP5PF ATP5PO ATP6AP1L ATP6V0A1 ATP6V0A2 ATP6V0A4 ATP6V0B ATP6V0C ATP6V0D1 ATP6V0E2 ATP6V1A ATP6V1B2 ATP6V1C1 ATP6V1C2
ATP6V1D ATP6V1E1 ATP6V1E2 ATP6V1F ATP6V1G1 ATP6V1G2 ATP6V1G2-DDX39B ATP6V1H ATP7A ATP7B ATP8A1 ATP8A2 ATP8B2 ATP8B3 ATP9B ATPAF1 ATPAF2 ATPSCKMT ATR ATRAID ATRIP ATRN ATRNL1 ATXN1 ATXN10
ATXN1L ATXN2 ATXN2L ATXN7 ATXN7L1 ATXN7L2 ATXN7L3 ATXN7L3B AUH AUNIP AUP1 AURKA AURKAIP1 AURKB AUTS2 AVEN AVL9 AVPI1 AXDND1 AXL AZI2 AZIN1 B2M B3GALNT1 B3GALNT2
B3GALT6 B3GAT3 B3GLCT B3GNT2 B3GNT3 B3GNT4 B3GNT5 B3GNT7 B3GNT9 B4GALNT1 B4GALNT3 B4GALT2 B4GALT3 B4GALT5 B4GALT6 B4GALT7 B4GAT1 B9D1 B9D2 BAALC BABAM1 BABAM2 BACE1 BACH1 BACH2
BAD BAG1 BAG3 BAG4 BAG5 BAG6 BAHCC1 BAHD1 BAIAP2 BAIAP2L1 BAK1 BAMBI BANF1 BANK1 BANP BAP1 BAP18 BARD1 BARX2 BASP1 BATF2 BATF3 BAX BAZ1A BAZ1B
BAZ2A BAZ2B BBC3 BBIP1 BBLN BBOF1 BBS1 BBS10 BBS12 BBS2 BBS4 BBS5 BBS9 BBX BCAP29 BCAR1 BCAR3 BCAS2 BCAS3 BCAS4 BCAT1 BCAT2 BCCIP BCDIN3D BCHE
BCKDHA BCKDHB BCKDK BCL10 BCL11A BCL11B BCL2 BCL2A1 BCL2L1 BCL2L11 BCL2L12 BCL2L13 BCL2L2 BCL3 BCL6 BCL6B BCL7A BCL7B BCL7C BCL9 BCL9L BCLAF1 BCO1 BCOR BCORL1
BCR BCS1L BDH1 BDKRB2 BDP1 BECN1 BEGAIN BEND3 BEND5 BEND6 BEND7 BEST1 BEST3 BET1 BET1L BEX1 BEX3 BEX4 BFAR BFSP1 BGLAP BHLHE40 BHLHE41 BHMT2 BICC1
BICD1 BICD2 BICDL1 BICRAL BID BIN1 BIN3 BIRC2 BIRC3 BIRC5 BIRC6 BIVM BKGD BLCAP BLM BLMH BLNK BLOC1S1 BLOC1S2 BLOC1S3 BLOC1S4 BLOC1S5 BLOC1S5-TXNDC5 BLOC1S6 BLTP1
BLTP2 BLTP3A BLTP3B BLVRA BLVRB BLZF1 BMAL2 BMERB1 BMF BMI1 BMP1 BMP2 BMP2K BMP3 BMP4 BMP8B BMPER BMPR1A BMPR1B BMPR2 BMS1 BNC2 BNIP1 BNIP2 BNIP3
BNIP3L BOC BOD1 BOD1L1 BOLA1 BOLA3 BOP1 BORA BORCS5 BORCS6 BORCS7 BORCS7-ASMT BORCS8 BPGM BPHL BPNT1 BPNT2 BPTF BRAF BRAP BRAT1 BRCA1 BRCA2 BRCC3 BRD1
BRD10 BRD2 BRD3 BRD3OS BRD4 BRD7 BRD8 BRD9 BRF1 BRF2 BRI3 BRI3BP BRIP1 BRIX1 BRK1 BRME1 BRMS1 BRMS1L BROX BRPF1 BRPF3 BRSK1 BRSK2 BRWD1 BRWD3
BSCL2 BSDC1 BSG BSN BST2 BTAF1 BTBD1 BTBD10 BTBD19 BTBD2 BTBD3 BTBD6 BTBD7 BTBD8 BTBD9 BTD BTF3 BTF3L4 BTG1 BTG2 BTG3 BTG4 BTK BTN2A1 BTN3A1
BTN3A2 BTN3A3 BTRC BUB1 BUB1B BUB3 BUD23 BUD31 BYSL BZW1 BZW2 C10orf143 C10orf53 C10orf67 C10orf90 C11orf24 C11orf52 C11orf65 C11orf68 C11orf71 C11orf96 C11orf98 C12orf43 C12orf57 C12orf60
C12orf76 C14orf119 C14orf132 C14orf93 C15orf40 C15orf61 C16orf46 C16orf86 C16orf95 C17orf100 C17orf58 C17orf67 C17orf75 C18orf21 C18orf32 C18orf54 C19orf12 C19orf25 C19orf33 C19orf38 C19orf44 C19orf47 C19orf48P C19orf53 C19orf73
C19orf81 C1D C1GALT1 C1GALT1C1 C1GALT1C1L C1orf105 C1orf122 C1orf159 C1orf174 C1orf198 C1orf21 C1orf216 C1orf35 C1orf50 C1orf52 C1orf53 C1orf56 C1orf74 C1QBP C1QL4 C1QTNF6 C1R C1RL C1S C20orf141
C20orf96 C21orf58 C21orf91 C22orf23 C22orf39 C2CD2 C2CD2L C2CD3 C2CD4A C2CD5 C2orf15 C2orf42 C2orf68 C2orf69 C2orf72 C2orf76 C2orf78 C2orf81 C2orf92 C3 C3AR1 C3orf18 C3orf38 C3orf52 C3orf62
C3orf70 C3orf80 C4orf33 C4orf36 C4orf46 C4orf54 C5AR1 C5orf15 C5orf22 C5orf24 C5orf34 C5orf47 C5orf52 C5orf63 C6orf120 C6orf136 C6orf141 C6orf47 C6orf52 C6orf58 C6orf62 C6orf89 C7orf25 C7orf57 C8G
C8orf33 C8orf34 C8orf44 C8orf48 C8orf58 C8orf82 C8orf88 C9 C9orf40 C9orf43 C9orf72 C9orf78 C9orf85 CA11 CA12 CA13 CA14 CA5B CAAP1 CAB39 CAB39L CABIN1 CABLES1 CABLES2 CABP1
CABYR CACHD1 CACNA1C CACNA1G CACNA1S CACNA2D1 CACNA2D3 CACNA2D4 CACNB1 CACNB2 CACNB3 CACNB4 CACNG6 CACNG8 CACTIN CACUL1 CACYBP CAD CADM1 CADPS2 CAGE1 CALB2 CALCB CALCOCO1 CALCOCO2
CALCRL CALD1 CALHM2 CALHM4 CALHM5 CALM1 CALM2 CALM3 CALN1 CALR CALR3 CALU CAMK1 CAMK1D CAMK1G CAMK2D CAMK2G CAMK4 CAMKK1 CAMKK2 CAMKMT CAMLG CAMSAP1 CAMSAP2 CAMTA1
CAMTA2 CAND1 CANT1 CANX CAP1 CAP2 CAPG CAPN1 CAPN10 CAPN14 CAPN15 CAPN2 CAPN5 CAPN7 CAPN8 CAPNS1 CAPRIN1 CAPRIN2 CAPS2 CAPZA1 CAPZA2 CAPZB CARD10 CARD19 CARD8
CARD9 CARF CARHSP1 CARINH CARM1 CARMIL1 CARMIL2 CARMIL3 CARNMT1 CARS1 CARS2 CASC3 CASD1 CASK CASKIN2 CASP1 CASP10 CASP2 CASP3 CASP4 CASP6 CASP7 CASP8 CASQ1 CAST
CASTOR1 CASTOR2 CASTOR3P CASZ1 CAT CATSPER1 CATSPERD CATSPERE CATSPERG CAV1 CAV2 CAVIN1 CAVIN3 CBFA2T2 CBFA2T3 CBFB CBL CBLB CBLL1 CBLN1 CBLN3 CBR1 CBR3 CBR4 CBX1
CBX2 CBX3 CBX4 CBX5 CBX6 CBX7 CBX8 CBY1 CBY2 CC2D1A CC2D1B CC2D2A CC2D2B CCAR1 CCAR2 CCBE1 CCDC102B CCDC106 CCDC107 CCDC110 CCDC112 CCDC117 CCDC12 CCDC120 CCDC121
CCDC122 CCDC124 CCDC125 CCDC126 CCDC127 CCDC13 CCDC134 CCDC136 CCDC137 CCDC138 CCDC14 CCDC142 CCDC146 CCDC148 CCDC15 CCDC150 CCDC159 CCDC163 CCDC167 CCDC169 CCDC170 CCDC171 CCDC172 CCDC174 CCDC178
CCDC18 CCDC181 CCDC183 CCDC184 CCDC186 CCDC190 CCDC191 CCDC194 CCDC196 CCDC22 CCDC25 CCDC28A CCDC28A-AS1 CCDC28B CCDC3 CCDC30 CCDC32 CCDC33 CCDC34 CCDC38 CCDC39 CCDC40 CCDC42 CCDC43 CCDC47
CCDC50 CCDC51 CCDC57 CCDC59 CCDC6 CCDC61 CCDC62 CCDC66 CCDC7 CCDC71 CCDC71L CCDC74B CCDC77 CCDC78 CCDC81 CCDC82 CCDC83 CCDC85A CCDC85B CCDC85C CCDC86 CCDC87 CCDC88A CCDC88B CCDC88C
CCDC89 CCDC9 CCDC90B CCDC91 CCDC92 CCDC93 CCDC97 CCDC9B CCHCR1 CCL1 CCL2 CCL26 CCM2 CCM2L CCN1 CCN2 CCN3 CCN4 CCN5 CCNA1 CCNA2 CCNB1 CCNB2 CCNC CCND1
CCND2 CCND3 CCNDBP1 CCNE1 CCNE2 CCNF CCNG1 CCNG2 CCNH CCNI CCNJ CCNJL CCNK CCNL1 CCNL2 CCNO CCNQ CCNT1 CCNT2 CCNYL1 CCP110 CCPG1 CCR1 CCR10 CCR3
CCR5 CCS CCSAP CCSER2 CCT2 CCT3 CCT4 CCT5 CCT6A CCT6B CCT7 CCT8 CCZ1 CCZ1B CD109 CD151 CD163L1 CD164 CD200 CD22 CD24 CD247 CD248 CD274 CD276
CD28 CD2AP CD2BP2 CD300LB CD300LG CD302 CD320 CD36 CD40 CD46 CD47 CD48 CD55 CD58 CD59 CD63 CD68 CD7 CD70 CD72 CD82 CD8A CD9 CD99 CD99L2
CDADC1 CDAN1 CDC123 CDC14A CDC14B CDC16 CDC20 CDC20B CDC23 CDC25A CDC25B CDC25C CDC26 CDC27 CDC34 CDC37 CDC37L1 CDC40 CDC42 CDC42BPA CDC42BPB CDC42BPG CDC42EP1 CDC42EP2 CDC42EP3
CDC42EP4 CDC42SE1 CDC42SE2 CDC45 CDC50A CDC5L CDC6 CDC7 CDC73 CDCA2 CDCA3 CDCA4 CDCA5 CDCA7 CDCA7L CDCA8 CDCP1 CDH11 CDH13 CDH15 CDH2 CDH24 CDH7 CDHR2 CDHR3
CDHR4 CDIN1 CDIP1 CDIPT CDK1 CDK10 CDK11A CDK11B CDK12 CDK13 CDK14 CDK15 CDK16 CDK17 CDK18 CDK19 CDK2 CDK20 CDK2AP1 CDK2AP2 CDK4 CDK5 CDK5R1 CDK5R2 CDK5RAP1
CDK5RAP2 CDK5RAP3 CDK6 CDK7 CDK8 CDK9 CDKAL1 CDKL1 CDKL2 CDKL3 CDKL5 CDKN1A CDKN1B CDKN2A CDKN2AIP CDKN2B CDKN2C CDKN2D CDKN3 CDNF CDO1 CDON CDPF1 CDR2 CDR2L
CDS1 CDS2 CDT1 CDV3 CDX2 CDYL CDYL2 CEACAM1 CEACAM19 CEACAM21 CEBPA CEBPB CEBPD CEBPG CEBPZ CEBPZOS CELF1 CELF2 CELSR1 CELSR2 CELSR3 CEMIP2 CEMP1 CENATAC CEND1
CENPA CENPBD1P CENPC CENPE CENPF CENPH CENPI CENPK CENPL CENPM CENPN CENPO CENPP CENPQ CENPS CENPS-CORT CENPT CENPU CENPV CENPW CENPX CEP104 CEP112 CEP120 CEP126
CEP128 CEP131 CEP135 CEP15 CEP152 CEP162 CEP170 CEP19 CEP192 CEP20 CEP250 CEP290 CEP295 CEP350 CEP41 CEP43 CEP44 CEP55 CEP57L1 CEP63 CEP68 CEP70 CEP72 CEP76 CEP78
CEP83 CEP85 CEP85L CEP89 CEP95 CEP97 CEPT1 CERCAM CERK CERKL CERS2 CERS5 CERS6 CERT1 CES2 CES3 CES4A CETN2 CETN3 CFAP119 CFAP161 CFAP184 CFAP20 CFAP206 CFAP20DC
CFAP210 CFAP251 CFAP263 CFAP298 CFAP298-TCP10L CFAP300 CFAP36 CFAP410 CFAP418 CFAP43 CFAP52 CFAP53 CFAP54 CFAP57 CFAP58 CFAP61 CFAP68 CFAP69 CFAP70 CFAP73 CFAP77 CFAP91 CFAP92 CFAP95 CFAP96
CFAP97 CFAP99 CFB CFDP1 CFH CFI CFL1 CFL2 CFLAR CGAS CGGBP1 CGREF1 CGRRF1 CH25H CHAC1 CHAC2 CHAF1A CHAF1B CHAMP1 CHCHD1 CHCHD10 CHCHD2 CHCHD3 CHCHD4 CHCHD5
CHCHD7 CHCT1 CHD1 CHD1L CHD2 CHD3 CHD4 CHD6 CHD7 CHD8 CHD9 CHDH CHEK1 CHEK2 CHERP CHFR CHIC1 CHIC2 CHID1 CHIT1 CHKA CHKB CHKB-CPT1B CHLSN CHM
CHML CHMP1A CHMP1B CHMP2A CHMP2B CHMP3 CHMP4A CHMP4B CHMP4C CHMP5 CHMP6 CHMP7 CHN1 CHN2 CHODL CHORDC1 CHP1 CHPF CHPF2 CHPT1 CHRAC1 CHRM3 CHRNA1 CHRNA4 CHRNA5
CHRNA7 CHRNB1 CHRNB4 CHST10 CHST11 CHST12 CHST15 CHST3 CHST4 CHST7 CHSY1 CHTF18 CHTF8 CHTOP CHUK CHURC1 CHURC1-FNTB CIAO1 CIAO2A CIAO2B CIAO3 CIAPIN1 CIART CIB1 CIB2
CIBAR1 CIC CIDEB CILK1 CIMAP1D CIMAP3 CIMIP5 CIMIP6 CIP2A CIPC CIRBP CIROZ CIRSR CISD1 CISD2 CISD3 CISH CIT CITED2 CITED4 CIZ1 CKAP2 CKAP4 CKAP5 CKLF
CKLF-CMTM1 CKS1B CKS2 CLASP1 CLASP2 CLASRP CLBA1 CLCC1 CLCF1 CLCN2 CLCN3 CLCN5 CLCN6 CLCN7 CLDN11 CLDN12 CLDN2 CLDN23 CLDN4 CLDN7 CLDND1 CLEC11A CLEC16A CLEC2B CLEC2D
CLEC7A CLGN CLHC1 CLIC1 CLIC4 CLINT1 CLIP1 CLIP2 CLIP3 CLIP4 CLK1 CLK2 CLK3 CLK4 CLMP CLN3 CLN5 CLN6 CLN8 CLNS1A CLOCK CLP1 CLPB CLPTM1 CLPTM1L
CLPX CLSPN CLSTN1 CLSTN3 CLTA CLTB CLTC CLTCL1 CLU CLUH CLUL1 CLYBL CMAS CMBL CMC1 CMC2 CMC4 CMIP CMKLR2 CMPK1 CMSS1 CMTM3 CMTM4 CMTM7 CMTM8
CMTR1 CMTR2 CNBD2 CNBP CNDP2 CNEP1R1 CNGA4 CNIH1 CNIH3 CNIH4 CNKSR2 CNKSR3 CNN2 CNN3 CNNM3 CNNM4 CNOT1 CNOT10 CNOT11 CNOT12 CNOT2 CNOT3 CNOT4 CNOT6 CNOT6L
CNOT7 CNOT8 CNOT9 CNP CNPPD1 CNPY1 CNPY2 CNPY3 CNPY4 CNR1 CNRIP1 CNST CNTD1 CNTFR CNTLN CNTN4 CNTN5 CNTNAP1 CNTNAP2 CNTRL CNTROB COA1 COA3 COA4 COA5
COA6 COA7 COA8 COASY COCH COG1 COG2 COG3 COG4 COG5 COG6 COG8 COIL COL12A1 COL13A1 COL16A1 COL19A1 COL1A1 COL1A2 COL21A1 COL24A1 COL25A1 COL28A1 COL3A1 COL4A3
COL4A4 COL5A1 COL5A2 COL6A1 COL6A3 COL7A1 COL8A1 COL9A2 COLEC11 COLEC12 COLGALT1 COMMD1 COMMD10 COMMD2 COMMD3 COMMD3-BMI1 COMMD4 COMMD5 COMMD6 COMMD8 COMMD9 COMT COP1 COPA COPB1
COPB2 COPE COPG1 COPRS COPS2 COPS3 COPS4 COPS5 COPS6 COPS7A COPS7B COPS8 COPS9 COPZ1 COPZ2 COQ10A COQ10B COQ2 COQ3 COQ4 COQ5 COQ6 COQ7 COQ8A COQ8B
COQ9 CORO1A CORO1B CORO1C CORO2B CORO6 CORO7 CORO7-PAM16 COTL1 COX10 COX11 COX14 COX15 COX16 COX17 COX18 COX19 COX20 COX5A COX5B COX6A1 COX6B1 COX6C COX7A2 COX7A2L
COX7B COX7C COX8A COXFA4 COXFA4L2 CP CPAP CPD CPE CPEB1 CPEB2 CPEB3 CPEB4 CPLANE1 CPLANE2 CPLX2 CPM CPNE1 CPNE3 CPNE7 CPNE8 CPOX CPPED1 CPQ CPS1
CPSF1 CPSF2 CPSF3 CPSF4 CPSF6 CPSF7 CPT1C CPT2 CPTP CPVL CR2 CRABP2 CRACD CRACR2A CRACR2B CRADD CRAMP1 CRAT CRBN CRCP CREB1 CREB3L1 CREB3L2 CREB3L4 CREB5
CREBBP CREBL2 CREBRF CREBZF CREG1 CRELD2 CREM CRHBP CRHR1 CRIM1 CRIP2 CRIP3 CRIPAK CRIPT CRIPTO CRISPLD1 CRK CRKL CRLF3 CRLS1 CRNKL1 CROCC CROT CRPPA CRTAP
CRTC1 CRTC2 CRTC3 CRY1 CRY2 CRYAB CRYBA1 CRYBB1 CRYBG1 CRYBG2 CRYBG3 CRYGC CRYGS CRYL1 CRYZ CRYZL1 CS CSAD CSDC2 CSDE1 CSE1L CSF1 CSF2 CSGALNACT1 CSGALNACT2
CSK CSKMT CSNK1A1 CSNK1D CSNK1E CSNK1G1 CSNK1G2 CSNK1G3 CSNK2A1 CSNK2A2 CSNK2B CSPG4 CSPP1 CSRNP1 CSRNP2 CSRNP3 CSRP1 CSRP2 CSRP3 CST3 CSTB CSTF1 CSTF2 CSTF2T CSTF3
CSTPP1 CT62 CTBP1 CTBP2 CTBS CTC1 CTCF CTCFL CTDNEP1 CTDP1 CTDSP1 CTDSPL CTDSPL2 CTF1 CTH CTHRC1 CTIF CTNNA1 CTNNA2 CTNNAL1 CTNNB1 CTNNBIP1 CTNNBL1 CTNND1 CTNND2
CTNS CTPS1 CTPS2 CTR9 CTSA CTSB CTSC CTSD CTSF CTSL CTSO CTSS CTSV CTTN CTTNBP2 CTTNBP2NL CTU1 CTU2 CTXN1 CTXN2 CTXND2 CUEDC1 CUEDC2 CUL1 CUL2
CUL3 CUL4A CUL4B CUL5 CUL7 CUL9 CUTA CUTC CUX1 CUZD1 CWC15 CWC22 CWC25 CWC27 CWF19L1 CWF19L2 CX3CL1 CXADR CXCL1 CXCL12 CXCL16 CXCL2 CXCL3 CXCL5 CXCL8
CXCR4 CXorf38 CXorf58 CXXC1 CYB561 CYB561A3 CYB561D2 CYB5A CYB5B CYB5D1 CYB5D2 CYB5R1 CYB5R3 CYB5R4 CYB5R5 CYBA CYBC1 CYBRD1 CYC1 CYCS CYFIP1 CYGB CYLD CYP11A1 CYP1A1
CYP1B1 CYP20A1 CYP24A1 CYP26A1 CYP26B1 CYP27A1 CYP27B1 CYP27C1 CYP2E1 CYP2R1 CYP2U1 CYP39A1 CYP3A5 CYP4V2 CYP51A1 CYP7B1 CYREN CYRIB CYSRT1 CYSTM1 CYTH1 CYTH2 CYTH3 CZIB D2HGDH
DAAM1 DAAM2 DAB1 DAB2 DACT1 DACT3 DAD1 DAG1 DAGLA DAGLB DALRD3 DAO DAP DAP3 DAPK1 DAPK2 DAPK3 DARS1 DARS2 DAW1 DAXX DAZAP1 DAZAP2 DAZL DBF4
DBF4B DBI DBN1 DBNDD1 DBNDD2 DBNL DBP DBR1 DBT DBX2 DCAF1 DCAF10 DCAF11 DCAF12 DCAF13 DCAF16 DCAF17 DCAF5 DCAF6 DCAF7 DCAF8 DCAKD DCBLD1 DCBLD2 DCDC2
DCK DCLK1 DCLK2 DCLRE1A DCLRE1B DCP1A DCP1B DCP2 DCPH1 DCPS DCTD DCTN1 DCTN2 DCTN3 DCTN4 DCTN5 DCTN6 DCTPP1 DCUN1D1 DCUN1D2 DCUN1D3 DCUN1D4 DCUN1D5 DCXR DDA1
DDAH1 DDAH2 DDB1 DDB2 DDHD1 DDHD2 DDI2 DDIAS DDIT3 DDIT4 DDIT4L DDN DDO DDOST DDR1 DDR2 DDRGK1 DDX1 DDX10 DDX11 DDX17 DDX18 DDX19A DDX19B DDX20
DDX21 DDX23 DDX24 DDX25 DDX27 DDX28 DDX31 DDX39A DDX39B DDX3X DDX3Y DDX41 DDX42 DDX46 DDX47 DDX49 DDX5 DDX50 DDX51 DDX52 DDX54 DDX55 DDX56 DDX59 DDX6
DDX60 DDX60L DEAF1 DECR1 DECR2 DEDD DEDD2 DEF6 DEF8 DEGS1 DEK DELE1 DEMA1 DENND10 DENND1A DENND1B DENND2A DENND2B DENND2C DENND3 DENND4A DENND4B DENND4C DENND5A DENND5B
DENND6A DENND6B DENR DEPDC1 DEPDC1B DEPDC4 DEPDC5 DEPDC7 DEPP1 DEPTOR DERA DERL1 DERL2 DERL3 DERPC DESI1 DESI2 DET1 DEXI DFFA DFFB DGAT1 DGAT2 DGCR2 DGCR6L
DGCR8 DGKA DGKD DGKE DGKG DGKH DGKQ DGKZ DGLUCY DGUOK DHCR24 DHCR7 DHDDS DHDH DHFR DHFR2 DHODH DHPS DHRS1 DHRS11 DHRS13 DHRS3 DHRS4L2 DHRS7 DHRS7B
DHRS9 DHRSX DHTKD1 DHX15 DHX16 DHX29 DHX30 DHX32 DHX33 DHX34 DHX35 DHX36 DHX38 DHX40 DHX58 DHX8 DHX9 DIABLO DIAPH1 DIAPH2 DIAPH3 DICER1 DIDO1 DIMT1 DIO1
DIP2A DIP2B DIP2C DIPK1A DIPK2A DIRAS2 DIRAS3 DIS3 DIS3L DIS3L2 DISC1 DISP1 DISP2 DISP3 DIXDC1 DKC1 DKK1 DKKL1 DLAT DLC1 DLD DLEU1 DLG1 DLG2 DLG4
DLG5 DLGAP1 DLGAP4 DLGAP5 DLL1 DLL3 DLST DLX1 DLX2 DLX4 DLX5 DLX6 DMAC2 DMAC2L DMAP1 DMC1 DMGDH DMKN DMPK DMRT3 DMRTA1 DMTF1 DMTN DMWD DMXL1
DMXL2 DNA2 DNAAF1 DNAAF10 DNAAF11 DNAAF19 DNAAF3 DNAAF4 DNAAF5 DNAAF9 DNAH11 DNAH14 DNAH2 DNAH6 DNAH7 DNAH8 DNAI1 DNAI3 DNAI4 DNAI7 DNAJA1 DNAJA2 DNAJA3 DNAJB1 DNAJB11
DNAJB12 DNAJB13 DNAJB14 DNAJB2 DNAJB4 DNAJB5 DNAJB6 DNAJB9 DNAJC1 DNAJC10 DNAJC11 DNAJC12 DNAJC13 DNAJC14 DNAJC17 DNAJC18 DNAJC19 DNAJC2 DNAJC21 DNAJC22 DNAJC24 DNAJC25 DNAJC25-GNG10 DNAJC27 DNAJC28
DNAJC3 DNAJC30 DNAJC4 DNAJC5 DNAJC6 DNAJC7 DNAJC8 DNAL1 DNAL4 DNALI1 DNASE1 DNASE1L3 DNASE2 DNER DNM1 DNM1L DNM2 DNM3 DNMBP DNMT1 DNMT3A DNMT3B DNPEP DNPH1 DNTTIP1
DNTTIP2 DOC2A DOCK1 DOCK10 DOCK11 DOCK2 DOCK3 DOCK4 DOCK5 DOCK6 DOCK7 DOCK9 DOHH DOK1 DOK4 DOLK DONSON DOP1A DORIP1 DOT1L DPAGT1 DPCD DPEP2 DPF1 DPF2
DPF3 DPH1 DPH2 DPH3 DPH5 DPH6 DPH7 DPM1 DPM2 DPM3 DPP3 DPP4 DPP7 DPP8 DPP9 DPY19L1 DPY19L2 DPY19L3 DPY19L4 DPY30 DPYD DPYSL2 DPYSL3 DPYSL4 DR1
DRAM1 DRAM2 DRAP1 DRAXIN DRC1 DRC10 DRC11 DRC4 DRC5 DRC8 DRC9 DRG1 DRG2 DROSHA DSC2 DSCAML1 DSCC1 DSE DSEL DSG1 DSN1 DSP DST DSTN DSTYK
DTD1 DTD2 DTL DTNA DTNB DTNBP1 DTWD1 DTWD2 DTX3 DTX3L DTX4 DTYMK DUS1L DUS2 DUS3L DUS4L DUSP1 DUSP11 DUSP12 DUSP14 DUSP16 DUSP18 DUSP19 DUSP2 DUSP22
DUSP28 DUSP3 DUSP4 DUSP5 DUSP6 DUSP7 DUT DVL1 DVL2 DVL3 DXO DYM DYNC1H1 DYNC1I1 DYNC1I2 DYNC1LI1 DYNC1LI2 DYNC2H1 DYNC2I1 DYNC2I2 DYNC2LI1 DYNLL1 DYNLL2 DYNLRB1 DYNLRB2
DYNLT1 DYNLT2 DYNLT2B DYNLT3 DYNLT4 DYNLT5 DYRK1A DYRK1B DYRK2 DYRK3 DYRK4 DZANK1 DZIP1 DZIP1L DZIP3 E2F1 E2F3 E2F5 E2F6 E2F7 E2F8 E4F1 EAF1 EAPP EARS2
EBAG9 EBF1 EBF2 EBF3 EBNA1BP2 EBP ECD ECE1 ECE2 ECH1 ECHDC1 ECHDC2 ECHDC3 ECHS1 ECI1 ECI2 ECPAS ECSIT ECT2 EDAR EDC3 EDC4 EDEM1 EDEM2 EDEM3
EDF1 EDIL3 EDN1 EDRF1 EEA1 EED EEF1A1 EEF1AKMT1 EEF1AKMT2 EEF1AKMT3 EEF1AKMT4 EEF1AKMT4-ECE2 EEF1B2 EEF1D EEF1E1 EEF1G EEF2 EEF2K EEFSEC EEIG1 EEIG2 EEPD1 EFCAB10 EFCAB11 EFCAB13
EFCAB14 EFCAB5 EFCAB6 EFCAB7 EFEMP1 EFEMP2 EFHB EFHC1 EFHD1 EFL1 EFNA1 EFNA3 EFNA4 EFNA5 EFNB1 EFNB2 EFR3A EFR3B EFTUD2 EGFLAM EGFR EGLN1 EGLN2 EGLN3 EGR1
EGR3 EGR4 EHBP1 EHBP1L1 EHD1 EHD2 EHD3 EHD4 EHF EHHADH EHMT1 EHMT2 EI24 EID1 EID2 EID2B EID3 EIF1 EIF1AD EIF1AX EIF1B EIF2A EIF2AK1 EIF2AK2 EIF2AK3
EIF2AK4 EIF2B1 EIF2B2 EIF2B3 EIF2B4 EIF2B5 EIF2D EIF2S1 EIF2S2 EIF2S3 EIF3A EIF3B EIF3D EIF3E EIF3F EIF3G EIF3H EIF3I EIF3J EIF3K EIF3L EIF3M EIF4A1 EIF4A2 EIF4A3
EIF4B EIF4E EIF4E2 EIF4E3 EIF4EBP1 EIF4EBP2 EIF4ENIF1 EIF4G1 EIF4G2 EIF4G3 EIF4H EIF5 EIF5A EIF5A2 EIF5B EIF6 EIPR1 ELAC1 ELAC2 ELAPOR2 ELAVL1 ELAVL2 ELAVL3 ELF1 ELF2
ELF4 ELF5 ELFN2 ELK1 ELK3 ELK4 ELL ELL2 ELL3 ELMO2 ELMOD2 ELMOD3 ELN ELOA ELOB ELOC ELOF1 ELOVL1 ELOVL2 ELOVL3 ELOVL4 ELOVL5 ELOVL6 ELOVL7 ELP1
ELP2 ELP3 ELP4 ELP5 ELP6 EMB EMC1 EMC10 EMC2 EMC3 EMC4 EMC6 EMC7 EMC9 EMD EME1 EME2 EMG1 EMILIN2 EML1 EML2 EML3 EML4 EML5 EML6
EMP1 EMP2 EMP3 EMSY EMX1 EMX2 ENAH ENAM ENC1 ENDOD1 ENDOG ENDOU ENDOV ENGASE ENHO ENKD1 ENKUR ENO1 ENO2 ENO3 ENOPH1 ENOSF1 ENOX1 ENOX2 ENPEP
ENPP1 ENPP2 ENPP3 ENPP4 ENPP5 ENPP7 ENSA ENTPD4 ENTPD5 ENTPD6 ENTR1 ENTREP3 ENY2 EOGT EOLA2 EOMES EP300 EP400 EP400P1 EPAS1 EPB41 EPB41L1 EPB41L2 EPB41L3 EPB41L4A
EPB41L4B EPB41L5 EPC1 EPC2 EPCAM EPG5 EPHA2 EPHA4 EPHA5 EPHA7 EPHB1 EPHB2 EPHB4 EPHX1 EPHX2 EPHX4 EPM2A EPM2AIP1 EPN1 EPN2 EPN3 EPOR EPRS1 EPS15 EPS15L1
EPS8 EPS8L1 EPS8L2 EPSTI1 ERAL1 ERAP1 ERAP2 ERBB2 ERBB3 ERBIN ERC1 ERCC1 ERCC2 ERCC3 ERCC4 ERCC5 ERCC6 ERCC6L ERCC6L2 ERCC8 EREG ERF ERG28 ERGIC1 ERGIC2
ERGIC3 ERH ERI1 ERI2 ERI3 ERICH1 ERICH5 ERICH6 ERLEC1 ERLIN1 ERLIN2 ERLN ERMAP ERMARD ERN1 ERO1B ERP29 ERRFI1 ERV3-1 ERVK3-1 ERVMER34-1 ESAM ESCO1 ESCO2 ESD
ESF1 ESM1 ESPL1 ESPN ESPNL ESR2 ESRP1 ESRRA ESS2 ESYT1 ESYT2 ETAA1 ETF1 ETFA ETFB ETFBKMT ETFDH ETFRF1 ETHE1 ETNK1 ETS1 ETS2 ETV1 ETV2 ETV3
ETV4 ETV5 ETV6 EVA1C EVC EVC2 EVI2B EVI5 EVL EWSR1 EXD1 EXD2 EXD3 EXO1 EXO5 EXOC1 EXOC1L EXOC2 EXOC3L4 EXOC4 EXOC5 EXOC6 EXOC6B EXOC7 EXOC8
EXOG EXOSC1 EXOSC10 EXOSC2 EXOSC3 EXOSC4 EXOSC5 EXOSC6 EXOSC7 EXOSC8 EXOSC9 EXT1 EXT2 EXTL2 EYA1 EYA3 EYA4 EYS EZH1 EZH2 EZR F11 F11R F12 F2RL1
F2RL2 F3 F8 FA2H FAABTP FAAH FAAP100 FAAP20 FAAP24 FABP3 FABP5 FABP6 FADD FADS1 FADS2 FADS3 FADS6 FAF1 FAF2 FAH FAHD1 FAHD2A FAHD2B FAIM FAIM2
FAM107B FAM110A FAM110B FAM110C FAM111A FAM111B FAM114A1 FAM114A2 FAM117A FAM117B FAM120A FAM120AOS FAM120B FAM120C FAM124A FAM124B FAM131A FAM133B FAM135A FAM13A FAM13B FAM13C FAM149B1 FAM151B FAM156A
FAM161A FAM161B FAM162A FAM167A FAM167B FAM168A FAM168B FAM169A FAM171A2 FAM171B FAM174A FAM174B FAM182B FAM184A FAM184B FAM185A FAM187A FAM193A FAM193B FAM204A FAM20B FAM20C FAM216A FAM217B FAM218A
FAM219A FAM219B FAM220A FAM221A FAM221B FAM222A FAM222B FAM227A FAM227B FAM228B FAM229B FAM234A FAM234B FAM241A FAM241B FAM24B FAM32A FAM3A FAM3C FAM43A FAM43B FAM47E FAM50A FAM50B FAM53A
FAM53B FAM53C FAM76A FAM81A FAM89A FAM89B FAM8A1 FAM90A1 FAM91A1 FAM9B FAN1 FANCA FANCB FANCC FANCD2 FANCE FANCG FANCI FANCL FANCM FANK1 FAR2 FARP1 FARP2 FARS2
FARSA FARSB FAS FASN FASTK FASTKD1 FASTKD2 FASTKD3 FASTKD4 FASTKD5 FAT1 FAU FAXC FAXDC2 FBF1 FBH1 FBL FBLIM1 FBLN7 FBN1 FBN2 FBRS FBXL12 FBXL13 FBXL14
FBXL15 FBXL17 FBXL18 FBXL19 FBXL2 FBXL20 FBXL3 FBXL5 FBXL7 FBXL8 FBXL9P FBXO10 FBXO11 FBXO15 FBXO16 FBXO17 FBXO2 FBXO21 FBXO22 FBXO25 FBXO27 FBXO28 FBXO3 FBXO30 FBXO31
FBXO32 FBXO33 FBXO34 FBXO36 FBXO38 FBXO4 FBXO40 FBXO41 FBXO42 FBXO43 FBXO44 FBXO45 FBXO46 FBXO48 FBXO5 FBXO7 FBXO8 FBXO9 FBXW11 FBXW2 FBXW4 FBXW5 FBXW7 FBXW8 FBXW9
FCF1 FCGRT FCHO1 FCHO2 FCHSD1 FCHSD2 FCMR FCSK FDFT1 FDPS FDX1 FDX2 FDXACB1 FDXR FECH FEM1A FEM1B FEM1C FEN1 FER FER1L5 FERMT1 FERMT2 FERMT3 FERRY3
FEZ1 FEZ2 FEZF1 FGD3 FGD4 FGD6 FGF1 FGF11 FGF12 FGF13 FGF2 FGF22 FGF5 FGF6 FGF7 FGF8 FGF9 FGFR1 FGFR1OP2 FGFR2 FGFR4 FGGY FGL1 FGL2 FH
FHAD1 FHDC1 FHIP1A FHIP1B FHIT FHL1 FHL2 FHL3 FHOD1 FHOD3 FIBIN FIBP FICD FIG4 FIGN FIGNL1 FILIP1 FIP1L1 FIRRM FIS1 FITM2 FIZ1 FJX1 FKBP10 FKBP14
FKBP15 FKBP1A FKBP1B FKBP2 FKBP3 FKBP4 FKBP5 FKBP7 FKBP8 FKBP9 FKRP FKSG49 FKSG59 FKTN FLAD1 FLCN FLI1 FLII FLNA FLNB FLNC FLOT1 FLOT2 FLRT2 FLT3
FLT3LG FLVCR1 FLVCR2 FLYWCH1 FLYWCH2 FMC1 FMN1 FMN2 FMNL1 FMNL2 FMO4 FMO5 FMR1 FN1 FN3KRP FNBP1 FNBP1L FNBP4 FNDC11 FNDC3A FNDC8 FNIP1 FNIP2 FNTA FNTB
FOLR3 FOS FOSB FOSL1 FOSL2 FOXA3 FOXB1 FOXC1 FOXC2 FOXD1 FOXF2 FOXG1 FOXI3 FOXJ1 FOXJ2 FOXJ3 FOXK1 FOXK2 FOXM1 FOXN2 FOXN3 FOXN4 FOXO1 FOXO3 FOXO4
FOXP1 FOXP2 FOXP4 FOXQ1 FOXRED1 FOXRED2 FPGS FPGT FRA10AC1 FRAS1 FRAT2 FREM2 FRG1 FRK FRMD3 FRMD4A FRMD4B FRMD5 FRMD6 FRMD8 FRMPD4 FRRS1 FRS2 FRS3 FRY
FRYL FRZB FSAF1 FSBP FSD1 FSD1L FSIP1 FSIP2 FST FSTL3 FSTL4 FTCDNL1 FTH1 FTL FTSJ1 FTSJ3 FUBP1 FUBP3 FUCA1 FUCA2 FUNDC1 FUNDC2 FURIN FUS FUT8
FUZ FXN FXR1 FXR2 FXYD3 FXYD5 FXYD6 FYCO1 FYN FYRD1 FYTTD1 FZD1 FZD2 FZD3 FZD4 FZD5 FZD6 FZD7 FZR1 G2E3 G3BP1 G3BP2 G6PC3 G6PD GAA
GAB1 GAB2 GABARAP GABARAPL1 GABARAPL2 GABBR1 GABPA GABPB1 GABPB2 GABRA2 GABRA6 GABRB1 GABRB2 GABRB3 GABRP GABRQ GAD1 GADD45A GADD45B GADD45G GADD45GIP1 GAK GAL3ST4 GALC GALE
GALK1 GALK2 GALM GALNS GALNT1 GALNT10 GALNT11 GALNT12 GALNT13 GALNT15 GALNT17 GALNT18 GALNT2 GALNT3 GALNT4 GALNT5 GALNT6 GALNT7 GALR1 GALR2 GALT GAMT GAN GANAB GANC
GAP43 GAPDH GAPVD1 GAR1 GAREM1 GARIN5A GARNL3 GARRE1 GARS1 GART GAS1 GAS2 GAS2L3 GAS6 GAS7 GATA2 GATA3 GATA6 GATAD1 GATAD2A GATAD2B GATB GATC GATD1 GATD3
GATD3B GATM GBA1 GBE1 GBF1 GBP1 GBP3 GCA GCAT GCC1 GCC2 GCFC2 GCH1 GCHFR GCLC GCLM GCN1 GCNT1 GCNT2 GCNT3 GCSAM GCSH GDAP1 GDAP2 GDE1
GDF15 GDF5 GDF9 GDI2 GDNF GDPD1 GDPD3 GDPD5 GDPGP1 GEM GEMIN2 GEMIN4 GEMIN5 GEMIN6 GEMIN7 GEMIN8 GEN1 GET1 GET3 GET4 GFAP GFI1B GFM1 GFM2 GFOD1
GFOD2 GFPT1 GFPT2 GFRA1 GFUS GGA1 GGA2 GGA3 GGACT GGCT GGCX GGH GGN GGNBP2 GGPS1 GGT1 GGT7 GHDC GHITM GHR GID4 GID8 GIGYF2 GIN1 GINM1
GINS1 GINS2 GINS4 GIP GIPC1 GIPC2 GIPR GIT1 GIT2 GJA1 GJB7 GJC1 GK GK5 GLA GLB1 GLB1L GLB1L3 GLCCI1 GLCE GLDC GLE1 GLG1 GLI1 GLI2
GLI3 GLI4 GLIPR1 GLIPR1L1 GLIPR1L2 GLIPR2 GLIS2 GLIS3 GLMN GLMP GLO1 GLOD4 GLRB GLRX GLRX2 GLRX3 GLS GLS2 GLT8D1 GLT8D2 GLTP GLUD1 GLUL GLYATL1 GLYATL2
GLYCTK GLYR1 GM2A GMCL1 GMDS GMEB1 GMEB2 GMFB GMFG GMNC GMNN GMPPA GMPPB GMPR GMPR2 GMPS GNA11 GNA12 GNA13 GNAI1 GNAI2 GNAI3 GNAL GNAO1 GNAQ
GNAS GNAT2 GNAZ GNB1 GNB1L GNB2 GNB5 GNE GNG11 GNG12 GNG2 GNG5 GNGT2 GNL1 GNL2 GNL3 GNL3L GNPAT GNPDA1 GNPDA2 GNPNAT1 GNPTAB GNPTG GNRH2 GNS
GOLGA1 GOLGA2 GOLGA3 GOLGA4 GOLGA5 GOLGA7 GOLGA8A GOLGA8B GOLGB1 GOLIM4 GOLM1 GOLM2 GOLPH3 GOLPH3L GOLT1A GOLT1B GON4L GON7 GOPC GORAB GORASP1 GORASP2 GOSR1 GOSR2 GOT1
